# magnesium ion transmembrane transport

Organism: Caenorhabditis elegans
Source: Gene Ontology annotations
Aspect: biological process
Evidence codes: IBA biological aspect of ancestor; IEA electronic annotation

The directed movement of magnesium ion across a membrane.

Genes annotated directly (2):
- nipa-1 (Magnesium transporter NIPA2): involved in, IEA
- ZK686.3 (putative dolichyl-diphosphooligosaccharide--protein glycosyltransferase subunit 3): involved in, IBA

Further genes annotated to more specific terms (1):
D1007.15

Identifier: GO:1903830
Parent terms: is a magnesium ion transport; is a monoatomic cation transmembrane transport
Child terms with annotated genes: magnesium ion transport from cytosol to endoplasmic reticulum (1)
